# N-METHYLDOPAMINE HCL

Organism: Homo sapiens
Source: DGIdb

Targets (4):
- EHMT2 (euchromatic histone lysine methyltransferase 2): DTC
- GFER (growth factor, augmenter of liver regeneration): DTC
- KDM4E (lysine demethylase 4E): DTC
- POLI (DNA polymerase iota): DTC
